# nuclear pore organization

Organism: Rattus norvegicus
Source: Gene Ontology annotations
Aspect: biological process
Evidence codes: IBA biological aspect of ancestor; IDA direct assay; IEA electronic annotation; ISO sequence orthology; ISS sequence or structural similarity

A process that is carried out at the cellular level which results in the assembly, arrangement of constituent parts, or disassembly of the nuclear pore.

Genes annotated directly (7):
- Pom121 (POM121 transmembrane nucleoporin): involved in, IDA PMID:8335683
- Nup54 (nucleoporin 54): involved in, IBA
- Nup133 (nucleoporin 133): involved in, IEA; ISO
- Ndc1 (NDC1 transmembrane nucleoporin): involved in, IBA
- Nup35 (nucleoporin 35): involved in, IBA
- Tpr (translocated promoter region, nuclear basket protein): involved in, ISO
- Seh1l (SEH1-like nucleoporin): involved in, IEA; ISO

Shown not to apply (1):
- Tpr : involved in, ISS; ISO

Further genes annotated to more specific terms (9):
- Rtn4 (reticulon 4)
- Nup205 (nucleoporin 205)
- Nup153 (nucleoporin 153)
- Ahctf1 (AT hook containing transcription factor 1)
- Nup93 (nucleoporin 93)
- Fxr1 (FMR1 autosomal homolog 1)
- Nup107 (nucleoporin 107)
- Nup98 (nucleoporin 98 and 96 precursor)
- Tmem170a (transmembrane protein 170A)

Identifier: GO:0006999
Synonyms: nuclear pore organisation
Parent terms: is a nucleus organization; is a protein-containing complex organization
Child terms with annotated genes: nuclear pore complex assembly (10)
